Organism: Homo sapiens
Source: Harmonizome dataset GO Biological Process Annotations 2025
Set type: biological process
Association: gene-biological process associations from curated gene annotations
Measurement: association by literature curation

Genes (10):
ABCD1, ACAA1, ACOT8, ELOVL1, ELOVL2, ELOVL3, ELOVL5, FADS2, MUSK, SYCP2

Gene set: alpha-linolenic acid metabolic process
The chemical reactions and pathways involving alpha-linolenic acid, an unsaturated omega-6 fatty acid that has the molecular formula C18H32O2. (Gene Ontology, GO_0036109)
Link: http://amigo.geneontology.org/amigo/term/GO:0036109
